Organism: Homo sapiens
Source: Rat Genome Database disease ontology annotations
Evidence codes: IAGP association of genotype and phenotype

Genes annotated directly (1):
- PTPN11 (protein tyrosine phosphatase non-receptor type 11): IAGP from ClinVar; IAGP from OMIM; IAGP from ClinVar PMID:11704759; 22 more

Disease: Noonan syndrome with multiple lentigines 1
A Noonan syndrome with multiple lentigines that has material basis in heterozygous mutation in the PTPN11 gene on chromosome 12q24.
Identifier: DOID:0080548
Synonyms: LEOPARD syndrome 1; LPRD1
Parent terms: is a Noonan syndrome with multiple lentigines
